GO0043434 response to peptide hormone stimulus
Homo sapiens, miEAA, miRWalk GO mature

microRNAs (94):
hsa-let-7a-5p hsa-let-7b-5p hsa-let-7c-5p hsa-let-7f-5p hsa-miR-1-3p hsa-miR-100-5p hsa-miR-101-3p hsa-miR-106a-5p hsa-miR-10a-5p hsa-miR-10b-5p hsa-miR-1226-3p hsa-miR-1228-3p hsa-miR-1229-3p hsa-miR-124-3p hsa-miR-125b-5p hsa-miR-126-3p hsa-miR-126-5p hsa-miR-130b-3p hsa-miR-132-3p hsa-miR-133a-3p hsa-miR-142-3p hsa-miR-143-3p hsa-miR-145-5p hsa-miR-146a-5p hsa-miR-148a-3p
hsa-miR-148b-3p hsa-miR-152-3p hsa-miR-155-5p hsa-miR-15b-5p hsa-miR-16-5p hsa-miR-17-3p hsa-miR-186-5p hsa-miR-18a-3p hsa-miR-18a-5p hsa-miR-191-5p hsa-miR-192-5p hsa-miR-193b-3p hsa-miR-196a-5p hsa-miR-197-3p hsa-miR-199a-3p hsa-miR-199a-5p hsa-miR-19a-3p hsa-miR-19b-3p hsa-miR-204-5p hsa-miR-205-5p hsa-miR-206 hsa-miR-21-5p hsa-miR-215-5p hsa-miR-217-5p hsa-miR-218-5p
hsa-miR-221-3p hsa-miR-222-3p hsa-miR-223-3p hsa-miR-23a-3p hsa-miR-23b-3p hsa-miR-24-2-5p hsa-miR-26a-5p hsa-miR-26b-5p hsa-miR-27b-3p hsa-miR-296-3p hsa-miR-29a-3p hsa-miR-29b-3p hsa-miR-29c-3p hsa-miR-30a-5p hsa-miR-30b-5p hsa-miR-30d-5p hsa-miR-31-5p hsa-miR-320a-3p hsa-miR-328-3p hsa-miR-335-5p hsa-miR-342-3p hsa-miR-34a-5p hsa-miR-361-5p hsa-miR-375-3p hsa-miR-378a-5p
hsa-miR-423-5p hsa-miR-455-3p hsa-miR-483-3p hsa-miR-484 hsa-miR-504-5p hsa-miR-505-3p hsa-miR-519a-3p hsa-miR-615-3p hsa-miR-663a hsa-miR-671-5p hsa-miR-7-5p hsa-miR-744-5p hsa-miR-760 hsa-miR-9-5p hsa-miR-92a-3p hsa-miR-92b-3p hsa-miR-93-5p hsa-miR-96-5p hsa-miR-98-5p
